uterine fibroid
Rattus norvegicus, Rat Genome Database disease ontology annotations

An uterine benign neoplasm derived from the smooth muscle layer of the uterus.

Identifier: DOID:13223
Synonyms: leiomyoma of corpus uteri; plexiform leiomyoma; UL; uterine fibroids; uterine leiomyoma; uterus fibroma
Parent terms: is a fibroma; is a uterine benign neoplasm; is a leiomyoma
Child terms with annotated genes: subserous uterine fibroid (1); uterus interstitial leiomyoma (1)
Evidence codes: ISO sequence orthology; ISS sequence or structural similarity

Genes annotated directly (17):
- Ada (adenosine deaminase): susceptibility, ISO PMID:26918693
- Bet1l (Bet1 golgi vesicular membrane trafficking protein-like): ISO PMID:23892540
- Chek2 (checkpoint kinase 2): ISO from ClinVar PMID:15492928
- Col4a1 (collagen type IV alpha 1 chain): ISO PMID:23818951
- Col4a2 (collagen type IV alpha 2 chain): ISO PMID:23818951
- Col6a3 (collagen type VI alpha 3 chain): ISO PMID:23818951
- Dapk1 (death associated protein kinase 1): ISO PMID:23818951
- Fh (fumarate hydratase): ISO from ClinVar PMID:11865300
- Gstm5l (glutathione S-transferase, mu 5-like): ISO PMID:23818951
- Hmga2 (high mobility group AT-hook 2): ISO from ClinVar
- Irs1 (insulin receptor substrate 1): ISO PMID:23818951
- Kras (KRAS proto-oncogene, GTPase): ISO from ClinVar PMID:20147967
- Med12 (mediator complex subunit 12): ISO from ClinVar PMID:21868628
- Ntm (neurotrimin): treatment, ISO PMID:32033718
- Nuak1 (NUAK family kinase 1): ISO PMID:23818951
- Tnrc6b (trinucleotide repeat containing adaptor 6B): severity, ISO PMID:23892540
- Tsc2 (TSC complex subunit 2): ISS from MouseDO

Further genes annotated to more specific terms (1):
Bcl2l1
